# mRNA 5'-UTR binding

Organism: Macaca mulatta
Source: Gene Ontology annotations
Aspect: molecular function
Evidence codes: IBA biological aspect of ancestor; IEA electronic annotation; ISS sequence or structural similarity

Binding to an mRNA molecule at its 5' untranslated region.

Genes annotated directly (3):
- NUCLEOLIN (nucleolin multifunctional protein): enables, IBA; IEA
- PRRC2A (proline rich coiled-coil 2A): enables, IEA; ISS
- SYNCRIP (synaptotagmin binding cytoplasmic RNA interacting protein): enables, IBA

Genes annotated directly: enables, IEA (19):
SHMT1 IGF2BP2 IGF2BP1 IGF2BP3 DDX3X FMR1 RSL1D1 MYH10 CCT5 RNGTT GNL3 RPS13 LARP6 RPS14 UTP23 DHX36 RPL5 RPL26 LARP1

Identifier: GO:0048027
Synonyms: mRNA 5' UTR binding
Parent terms: is a mRNA binding
